cell cycle G1/S phase transition (GO:0044843)
Danio rerio, FishEnrichr library GO Biological Process 2018

Set type: genes annotated to a Gene Ontology biological process

Genes (10):
- ccnd1 (cyclin D1)
- cdk2 (cyclin dependent kinase 2)
- cdkn1ba (cyclin dependent kinase inhibitor 1Ba)
- cdkn1bb (cyclin dependent kinase inhibitor 1Bb)
- lats1 (large tumor suppressor kinase 1)
- lats2 (large tumor suppressor kinase 2)
- meis1b (Meis homeobox 1 b)
- phf8 (PHD finger protein 8)
- trim71 (tripartite motif containing 71, E3 ubiquitin protein ligase)
- usp37 (ubiquitin specific peptidase 37)
